Organism: Homo sapiens
Source: Enrichr library PFOCR Pathways 2023
Set type: genes read from a pathway figure of a published paper
Resource: https://pfocr.wikipathways.org/

Genes (22):
- APC (APC regulator of Wnt signaling pathway)
- ATF4 (activating transcription factor 4)
- CEBPD (CCAAT enhancer binding protein delta)
- ETS1 (ETS proto-oncogene 1, transcription factor)
- HES1 (hes family bHLH transcription factor 1)
- HEY1 (hes related family bHLH transcription factor with YRPW motif 1)
- HOXA10 (homeobox A10)
- HOXA2 (homeobox A2)
- IHH (Indian hedgehog signaling molecule)
- LEF1 (lymphoid enhancer binding factor 1)
- MEF2C (myocyte enhancer factor 2C)
- MSC (musculin)
- MSX2 (msh homeobox 2)
- RUNX2 (RUNX family transcription factor 2)
- SATB2 (SATB homeobox 2)
- SMAD1 (SMAD family member 1)
- SMAD3 (SMAD family member 3)
- SMAD5 (SMAD family member 5)
- SMAD6 (SMAD family member 6)
- SMURF1 (SMAD specific E3 ubiquitin protein ligase 1)
- STAT1 (signal transducer and activator of transcription 1)
- TAFAZZIN (tafazzin, phospholipid-lysophospholipid transacylase)

Set: PMC3392028 F1
Study: PMC3392028
